# PNMA3

Organism: Homo sapiens
Source: miEAA, miRTarBase mature

microRNAs (12):
- hsa-miR-4691-5p
- hsa-miR-4704-3p
- hsa-miR-6749-3p
- hsa-miR-5195-3p
- hsa-miR-188-3p
- hsa-miR-145-5p
- hsa-miR-6875-3p
- hsa-miR-5584-3p
- hsa-miR-6792-3p
- hsa-miR-4277
- hsa-miR-532-3p
- hsa-miR-22-5p
